Gene set: nucleobase-containing small molecule metabolic process
Species: Homo sapiens
Database: Harmonizome dataset GO Biological Process Annotations 2025
Description: The cellular chemical reactions and pathways involving a nucleobase-containing small molecule: a nucleobase, a nucleoside, or a nucleotide. (Gene Ontology, GO_0055086)
Link: http://amigo.geneontology.org/amigo/term/GO:0055086
Set type: biological process
Association: gene-biological process associations from curated gene annotations
Measurement: association by literature curation

Genes (19):
- CMPK1 (cytidine/uridine monophosphate kinase 1)
- GUK1 (guanylate kinase 1)
- AK4 (adenylate kinase 4)
- ENTPD7 (ectonucleoside triphosphate diphosphohydrolase 7)
- NUDT5 (nudix hydrolase 5)
- GLRX (glutaredoxin)
- AK1 (adenylate kinase 1)
- NT5C1A (5'-nucleotidase, cytosolic IA)
- NUDT13 (nudix hydrolase 13)
- AK2 (adenylate kinase 2)
- NME4 (NME/NM23 nucleoside diphosphate kinase 4)
- UPP2 (uridine phosphorylase 2)
- ENTPD4 (ectonucleoside triphosphate diphosphohydrolase 4)
- NUDT14 (nudix hydrolase 14)
- NUDT9 (nudix hydrolase 9)
- NME5 (NME/NM23 family member 5)
- NUDT15 (nudix hydrolase 15)
- NUDT18 (nudix hydrolase 18)
- AK6 (adenylate kinase 6)
